# IFITM3

Organism: Homo sapiens
Source: Harmonizome dataset Pathway Commons Protein-Protein Interactions
Set type: interacting protein
Association: protein-protein associations from low-throughput or high-throughput protein-protein interaction data
Measurement: association by data aggregation

interferon induced transmembrane protein 3. The protein encoded by this gene is an interferon-induced membrane protein that helps confer immunity to influenza A H1N1 virus, West Nile virus, and dengue virus. Two transcript variants, only one of them protein-coding, have been found for this gene. Another variant encoding an N-terminally truncated isoform has been reported, but the full-length nature of this variant has not been determined. [provided by RefSeq, May 2012] (NCBI Entrez Gene Database, 10410)

Genes (4):
- GLP1R (glucagon like peptide 1 receptor)
- NAMPT (nicotinamide phosphoribosyltransferase)
- UBC (ubiquitin C)
- VKORC1 (vitamin K epoxide reductase complex subunit 1)

Link: http://www.ncbi.nlm.nih.gov/gene/10410
